Organism: Homo sapiens
Source: miEAA, GO Annotations indirect mature

microRNAs (226):
hsa-miR-654-5p, hsa-miR-25-3p, hsa-miR-708-3p, hsa-miR-1915-3p, hsa-miR-6511a-3p, hsa-miR-6754-5p, hsa-miR-876-3p, hsa-miR-3670, hsa-miR-7112-3p, hsa-miR-3190-5p, hsa-miR-7847-3p, hsa-miR-6816-5p, hsa-miR-448, hsa-miR-4634, hsa-miR-4729, hsa-miR-3926, hsa-miR-1827, hsa-miR-4651, hsa-miR-3689d, hsa-miR-3194-3p, hsa-miR-151a-3p, hsa-miR-6856-5p, hsa-miR-7110-3p, hsa-miR-6086, hsa-miR-3129-5p,
hsa-miR-92a-2-5p, hsa-miR-30c-1-3p, hsa-miR-455-3p, hsa-miR-3194-5p, hsa-miR-6514-3p, hsa-miR-892c-5p, hsa-miR-6771-3p, hsa-miR-4757-5p, hsa-miR-500a-5p, hsa-miR-4755-3p, hsa-miR-6758-5p, hsa-miR-331-3p, hsa-miR-5702, hsa-miR-425-5p, hsa-miR-6780a-3p, hsa-miR-1343-5p, hsa-miR-30d-5p, hsa-miR-6788-5p, hsa-miR-544a, hsa-miR-30e-5p, hsa-miR-30a-5p, hsa-miR-4685-5p, hsa-miR-1226-5p, hsa-miR-4684-5p, hsa-miR-9500,
hsa-miR-663a, hsa-miR-4306, hsa-miR-4266, hsa-miR-6862-5p, hsa-miR-6499-3p, hsa-miR-3133, hsa-miR-651-5p, hsa-miR-6728-3p, hsa-miR-6849-3p, hsa-miR-4711-5p, hsa-miR-1208, hsa-miR-6769b-5p, hsa-miR-3976, hsa-miR-7159-3p, hsa-miR-30c-2-3p, hsa-miR-6744-3p, hsa-miR-8085, hsa-miR-5691, hsa-miR-1908-5p, hsa-miR-3615, hsa-miR-6834-5p, hsa-miR-185-5p, hsa-miR-4659a-3p, hsa-miR-7854-3p, hsa-miR-744-5p,
hsa-miR-3159, hsa-miR-18a-5p, hsa-miR-122-5p, hsa-miR-608, hsa-miR-383-3p, hsa-miR-3184-5p, hsa-miR-7156-3p, hsa-miR-6807-5p, hsa-miR-197-3p, hsa-miR-6875-3p, hsa-miR-6837-5p, hsa-miR-141-3p, hsa-miR-6511b-3p, hsa-miR-9-5p, hsa-miR-4253, hsa-miR-5680, hsa-miR-6741-5p, hsa-miR-26b-5p, hsa-miR-545-5p, hsa-miR-6847-3p, hsa-miR-4795-5p, hsa-miR-4448, hsa-miR-3945, hsa-miR-4701-5p, hsa-miR-6880-5p,
hsa-miR-6873-3p, hsa-miR-1914-3p, hsa-miR-4499, hsa-miR-615-3p, hsa-miR-3907, hsa-miR-1184, hsa-miR-541-3p, hsa-miR-219b-3p, hsa-miR-3180-3p, hsa-miR-15b-5p, hsa-miR-6893-5p, hsa-miR-323a-5p, hsa-miR-32-3p, hsa-miR-4735-3p, hsa-miR-4768-3p, hsa-miR-98-5p, hsa-miR-6858-3p, hsa-miR-516a-5p, hsa-miR-4441, hsa-miR-4284, hsa-miR-769-5p, hsa-miR-6817-3p, hsa-miR-658, hsa-miR-18b-5p, hsa-miR-6800-3p,
hsa-miR-4722-5p, hsa-miR-378a-3p, hsa-miR-6748-5p, hsa-miR-4707-3p, hsa-miR-4786-5p, hsa-miR-2681-3p, hsa-miR-181c-5p, hsa-miR-6738-5p, hsa-miR-3196, hsa-miR-6731-5p, hsa-miR-30c-5p, hsa-miR-217-5p, hsa-miR-324-3p, hsa-miR-3675-3p, hsa-miR-6769a-5p, hsa-miR-940, hsa-miR-6787-3p, hsa-miR-4418, hsa-miR-6778-5p, hsa-miR-362-5p, hsa-miR-6516-5p, hsa-miR-4695-5p, hsa-miR-4258, hsa-miR-6787-5p, hsa-miR-6878-5p,
hsa-miR-508-3p, hsa-miR-200a-3p, hsa-miR-335-5p, hsa-miR-4659b-3p, hsa-miR-4644, hsa-miR-6736-3p, hsa-miR-7977, hsa-miR-4779, hsa-miR-4435, hsa-miR-6811-3p, hsa-miR-5194, hsa-miR-6761-5p, hsa-miR-6881-3p, hsa-miR-6134, hsa-miR-5189-3p, hsa-miR-24-3p, hsa-miR-361-3p, hsa-miR-4714-3p, hsa-miR-423-5p, hsa-miR-3918, hsa-let-7b-5p, hsa-miR-30b-5p, hsa-miR-509-3-5p, hsa-miR-25-5p, hsa-miR-1538,
hsa-miR-5696, hsa-miR-3934-5p, hsa-miR-302f, hsa-miR-155-5p, hsa-miR-3680-3p, hsa-miR-4463, hsa-miR-199a-3p, hsa-miR-3187-3p, hsa-miR-6730-5p, hsa-miR-652-3p, hsa-miR-6501-3p, hsa-miR-148a-3p, hsa-miR-153-3p, hsa-miR-6125, hsa-miR-3180, hsa-miR-939-5p, hsa-miR-377-5p, hsa-miR-214-5p, hsa-miR-6734-5p, hsa-miR-500b-5p, hsa-miR-181a-5p, hsa-miR-6782-5p, hsa-miR-665, hsa-miR-628-3p, hsa-miR-588,
hsa-miR-2355-5p, hsa-miR-548s, hsa-miR-218-5p, hsa-miR-6807-3p, hsa-miR-1233-5p, hsa-miR-509-5p, hsa-miR-663b, hsa-miR-642b-5p, hsa-miR-6851-5p, hsa-miR-4482-3p, hsa-miR-4428, hsa-miR-6764-5p, hsa-miR-92a-3p, hsa-miR-4270, hsa-miR-6808-5p, hsa-miR-4695-3p, hsa-miR-186-5p, hsa-miR-6805-3p, hsa-miR-1307-3p, hsa-miR-4677-3p, hsa-miR-4745-3p, hsa-miR-199b-3p, hsa-miR-7111-3p, hsa-miR-6090, hsa-miR-324-5p,
hsa-miR-211-3p

microRNA set: regulation of SNARE complex assembly (GO:0035542)
